Organism: Homo sapiens
Source: Harmonizome dataset TargetScan Predicted Nonconserved microRNA Targets
Set type: microRNA
Association: target gene-microRNA associations predicted using nonconserved miRNA seed sequences
Measurement: association by computational motif search

Genes (386):
SHC4, CXCL1, ARL4D, ST7L, MFAP5, CROT, LARP1B, CYB5D2, COG5, NSMCE3, GSTM3, GUCA1C, SLC16A10, ANKRD29, MYO15A, ANKRD55, NFX1, HOXD8, MIB1, MICA, DYRK2, LRRC66, DCAF6, C6orf15, ZNF77,
PHF12, MED8, EPS8, SETD9, MLH1, RFLNA, USB1, KDM7A, PIK3CA, FAM50B, APOBEC4, OXR1, RFX3, SLC45A2, ZNF776, CYBB, HABP4, GPCPD1, ZNF664-RFLNA, HFE, TET2, UQCC6, PDE4D, KRTAP1-3, PLA2G3,
TCAIM, SZT2, BCL2L15, CRHBP, TMEM86A, ZKSCAN1, THAP5, JAK1, MANEA, AIFM1, MACIR, PNN, CT55, ADAMTSL5, VPS35, RNASE4, TPD52L3, MTCP1, ZNF250, RBM44, PPM1L, GPR65, MAGEH1, ALDOB, MASP1,
PLAC8, MRPL42, FYB2, ZFP1, TRIM6, CCP110, ZNF568, EPHA5, SLC2A2, CYP4V2, BHMT, TRDN, GPR34, KIF5B, SEC23A, SYT13, LGI2, RPGR, AGGF1, CAMK2N1, ZNF629, ABCG2, SERF1B, BCLAF1, SERF1A,
POLE3, GDAP2, KLHL24, KHK, VSIG10L, MBLAC2, MARCHF11, KIR2DS4, LINC02874, DRAM1, GRM5, SMNDC1, CEP55, TMEM62, PRDM10, GUCY1A1, LMOD3, ADAT2, ANKRD45, KIR2DS5, KIR2DS2, RNH1, ZC3H11A, ENTPD5, ATP11AUN,
TIMM17A, ACADVL, C2CD4A, NHLRC2, HECTD2, WHAMM, UFL1, KIR3DS1, WDR5B, CNRIP1, CLEC2B, HOXA11, CTSS, SCARA5, ERCC4, CABLES1, ACVR1C, CILP, H2AZ2, LINC02914, MPZL2, ERBB3, FAHD1, UBR3, GALNT15,
SEMA3C, MED17, RGS9BP, CATSPER2, TBC1D8B, BCL10, GTPBP4, SLC35D3, RBM46, FAM3C, SDHAF3, OLFM3, ZNF239, ASB13, NOL8, SLC15A2, PKHD1, GLCE, KIR2DL2, KIR2DL1, GMCL1, FAM13C, DPY19L3, CYB5R4, RPL17-C18orf32,
NEUROD6, ABCA10, MSL1, ZIM3, ARHGAP20, C18orf32, ZNF474, CD36, SLC5A3, ESS2, SLC24A2, NLRP3, SUZ12, ZNF532, OR51E1, DDA1, TRIM9, FMR1, LAMP3, LRRC10, XPNPEP3, FAM13B, DCAF5, STXBP1, SAC3D1,
ITSN2, RBBP9, PRAF2, MRPL24, PTPRO, AUNIP, PTPMT1, SFT2D1, ASAH1, ZNF737, DCLK1, AGTR2, CLSTN1, EGFR, ACSBG2, SCIMP, GNGT2, ABHD15, RCOR3, FGL2, SRRT, VPS53, SPIDR, PDE8A, REPIN1,
GNB4, GALNT3, CARF, FMN1, SUSD1, ZNF229, LAMP5, MYO10, NR4A3, TEX56P, ATP6V1C2, ZNF25, CA12, SOX1, TMEM154, CLLU1, ABRA, PPP3R2, SPACA4, C19orf44, RTN4IP1, IHO1, CHL1, H2AJ, BRWD1,
PLPPR5, ATP6V1B2, PTK2, PGRMC1, USP9X, PRRG4, DDIAS, NRCAM, TGM2, SLC35F5, SAMD12, IGHMBP2, HNF4G, CEP164, AOPEP, TCHHL1, DCUN1D4, GK5, RBM34, MXD3, ALDH1L2, SAP18, SH2D7, CLEC4D, MYSM1,
PNPLA3, CPA3, RBBP7, ZSCAN5B, RPS6KA5, GNPDA2, AKAP19, GOLGA7, RNASEL, GLO1, DMP1, PCDHA13, TMEM50B, PCDHAC2, PCDHAC1, RAB27B, NSD2, IDI2, MAGI1, SEMA4D, MARK1, MIR646HG, SLK, PCDHA10, PCDHA11,
PCDHA12, CYTH3, PCDHA9, CPNE1, YWHAZ, FRMPD2, SLC66A1LP, STBD1, NCOR1, MCM10, IQCJ, KAZN, PON2, C5orf63, GLE1, PCDHA2, PCDHA3, PCDHA8, ZNF799, PCDHA5, PCDHA4, PCDHA7, C16orf89, PCDHA6, PCDHA1,
TRMT9B, FERRY3, TRIB1, GPR82, KMT5B, TXNDC17, TEC, ZNF443, MYO19, DCUN1D5, ZNF711, MYL12B, ARID4B, BBIP1, PDCD2, SPATA31G1, UQCC3, CASP14, SCUBE2, PBK, IRF5, ARHGEF10, RGL1, RPS20, PANX1,
GLIS3, CACUL1, UNC5CL, ZNF236, STK33, NPC2, IFIT5, QRSL1, FAM110C, DIP2A, CARINH, EZH1, PNLIPRP3, KBTBD8, DPF3, TSEN34, RNF169, ALDH9A1, DUSP18, SERP1, ERP29, FZD6, NPM1, FCRLB, PAF1,
ZKSCAN8, FAF2, SOWAHC, TANC1, MRPL43, TSSK1B, SH3TC2, ABRAXAS1, RELA, VWA5A, CELF2

Gene list: hsa-miR-520b
Link: http://www.targetscan.org/cgi-bin/targetscan/vert_70/targetscan.cgi?mirg=hsa-miR-520b
